# abnormal brown fat cell morphology

Organism: Mus musculus
Source: Mouse Genome Informatics, Mammalian Phenotype annotations of single-gene genotypes

any structural anomaly of cells from the thermogenic form of adipose tissue found in newborns of many species, including humans, and in hibernating mammals; brown fat is capable of rapid liberation of energy and seems to be important in the maintenance of body temperature immediately after birth and upon waking from hibernation; brown adipocytes contain multiple small droplets of triglycerides and a high number of mitochondria

Genes whose perturbation gives this phenotype (15):
- Plin3 (perilipin 3): Plin3<tm1.1Jbki>/Plin3<tm1.1Jbki> PMID:29440067
- Mc3r (melanocortin 3 receptor): Mc3r<tm1Lvp>/Mc3r<tm1Lvp> PMID:10973258
- Pparg (peroxisome proliferator activated receptor gamma): Pparg<tm1Lja>/Pparg<+> PMID:15716267; Pparg<tm3(tTA)Yba>/Pparg<+> PMID:17921248
- Twist2 (twist basic helix-loop-helix transcription factor 2): Twist2<tm1(cre)Dor>/Twist2<tm1(cre)Dor> PMID:12553906
- Fgf21 (fibroblast growth factor 21): Fgf21<tm1Emf>/Fgf21<tm1Emf> PMID:19819944
- Adipor2 (adiponectin receptor 2): Adipor2<tm1Dgen>/Adipor2<tm1Dgen> PMID:17327425
- Zfp516 (zinc finger protein 516): Zfp516<Gt(A044B05)Wrst>/Zfp516<Gt(A044B05)Wrst> PMID:25578880
- Pck1 (phosphoenolpyruvate carboxykinase 1, cytosolic): Pck1<tm1.1Lre>/Pck1<tm1.1Lre> PMID:11792850
- Crtc3 (CREB regulated transcription coactivator 3): Crtc3<tm1Mmy>/Crtc3<tm1Mmy> PMID:21164481
- Arrdc3 (arrestin domain containing 3): Arrdc3<Gt(CSE151)Byg>/Arrdc3<Gt(CSE151)Byg> PMID:21982743
- Acot11 (acyl-CoA thioesterase 11): Acot11<tm1Deco>/Acot11<tm1Deco> PMID:22427358
- Fgl1 (fibrinogen-like protein 1): Fgl1<tm1Cuko>/Fgl1<tm1Cuko> PMID:23483972
- Snrk (SNF related kinase): Snrk<tm1Hxu>/Snrk<+> PMID:29298809
- Cav1 (caveolin 1, caveolae protein): Cav1<tm1Mls>/Cav1<tm1Mls> PMID:15734843
- Ncoa3 (nuclear receptor coactivator 3): Ncoa3<tm1Jxu>/Ncoa3<tm1Jxu> PMID:18957541

Further genes annotated to more specific terms (40):
Abhd6, Acad8, Acer1, Acot13, Adcy3, Adgra1, Arid5b, C2cd5, Ccdc92, Cers6, Clstn3, Cmklr2, Cnot3, Cnot6l, Crhr2, Ehd2, Esrra, Ffar4, Foxa3, Gnas, Gpd2, Kl, Lclat1, Lep, Lipa,
Lncenc1, Lpin1, Lrp6, Mark4, Mc2r, Mir485, Mogat2, Npr3, Plac8, Plin1, Prkg1, Sertad2, Sln, Sra1, Taf7l

Identifier: MP:0009116
Synonyms: abnormal brown adipocyte morphology; abnormal brown lipocyte morphology
Parent terms: is a abnormal brown adipose tissue morphology; is a abnormal fat cell morphology
Child terms with annotated genes: abnormal brown fat cell lipid droplet size (28); abnormal brown fat cell number (8); abnormal brown fat lipid droplet number (7); abnormal brown fat cell size (17); abnormal brown fat cell differentiation (3)
